microRNA set: Stac2
Species: Mus musculus
Database: miEAA, miRTarBase mature

microRNAs (2):
- mmu-miR-34b-5p
- mmu-miR-541-5p
